ribonucleoside binding
Danio rerio, Gene Ontology annotations

Binding to a ribonucleoside, a compound consisting of a purine or pyrimidine nitrogenous base linked to ribose.

Identifier: GO:0032549
Parent terms: is a nucleoside binding
Aspect: molecular function
Evidence codes: IEA electronic annotation

Genes annotated directly (2):
- polr2b (RNA polymerase II subunit B): enables, IEA
- polr3b (polymerase (RNA) III (DNA directed) polypeptide B): enables, IEA
